ACOD1 (Homo sapiens): relations recorded in curated interaction databases

ACOD1 interacts with FZR1 (BioGRID) [PMID 33306668].